Organism: Mus musculus
Source: miEAA, miRWalk GO mature

microRNAs (33):
mmu-miR-7b-5p, mmu-miR-124-3p, mmu-miR-194-5p, mmu-miR-291a-3p, mmu-miR-149-5p, mmu-miR-92a-3p, mmu-miR-136-5p, mmu-miR-30e-5p, mmu-miR-293-3p, mmu-miR-203-3p, mmu-miR-290a-3p, mmu-miR-17-5p, mmu-miR-324-3p, mmu-miR-301b-3p, mmu-miR-294-3p, mmu-let-7b-5p, mmu-miR-541-5p, mmu-miR-19b-3p, mmu-miR-340-5p, mmu-miR-145a-5p, mmu-miR-9-5p, mmu-miR-295-3p, mmu-miR-292a-3p, mmu-miR-503-5p, mmu-miR-24-3p,
mmu-miR-210-3p, mmu-miR-30a-5p, mmu-miR-425-5p, mmu-miR-758-3p, mmu-miR-190a-5p, mmu-miR-223-3p, mmu-miR-181a-5p, mmu-miR-26a-5p

microRNA set: GO0001942 hair follicle development
